# collagen type VIII trimer

Organism: Rattus norvegicus
Source: Gene Ontology annotations
Aspect: cellular component
Evidence codes: IEA electronic annotation; ISO sequence orthology

A collagen heterotrimer containing type VIII alpha chains; [alpha1(VIII)2]alpha2(VIII) and alpha1(VIII)[alpha2(VIII)]2 trimers have been observed; type VIII collagen triple helices associate to form regular hexagonal nets.

Genes annotated directly (1):
- Col8a1 (collagen type VIII alpha 1 chain): part of, IEA; ISO

Identifier: GO:0005591
Parent terms: is a network-forming collagen trimer; part of hexagonal collagen network
